# taurine biosynthetic process

Organism: Canis lupus familiaris
Source: Gene Ontology annotations
Aspect: biological process
Evidence codes: IBA biological aspect of ancestor; IEA electronic annotation; ISS sequence or structural similarity

The chemical reactions and pathways resulting in the formation of taurine (2-aminoethanesulfonic acid), a sulphur-containing amino acid derivative important in the metabolism of fats.

Genes annotated directly (6):
- ADO (2-aminoethanethiol dioxygenase): involved in, IEA
- CDO1 (cysteine dioxygenase type 1): involved in, IEA
- CSAD (cysteine sulfinic acid decarboxylase): involved in, IBA; IEA
- FMO1 (flavin containing dimethylaniline monoxygenase 1): involved in, ISS; IBA; IEA
- FMO3 (flavin containing dimethylaniline monoxygenase 3): involved in, IBA; IEA
- LOC490346 (putative dimethylaniline monooxygenase [N-oxide-forming] 6): involved in, IBA

Identifier: GO:0042412
Synonyms: taurine anabolism; taurine biosynthesis; taurine formation; taurine synthesis
Parent terms: is a taurine metabolic process; is a alkanesulfonate biosynthetic process
